Organism: Homo sapiens
Source: Human Phenotype Ontology gene annotations

Genes with this phenotype in their diseases (3):
- IKBKG (inhibitor of nuclear factor kappa B kinase regulatory subunit gamma): Hypohidrotic ectodermal dysplasia with immunodeficiency (ORPHA:98813, frequent)
- JAK3 (Janus kinase 3): T-B+ severe combined immunodeficiency due to JAK3 deficiency (OMIM:600802, 1/1)
- NFKBIA (NFKB inhibitor alpha): Hypohidrotic ectodermal dysplasia with immunodeficiency (ORPHA:98813, frequent)

Phenotype: Absent peripheral lymph nodes in presence of infection
The absence of any palpable lymph nodes in the presence of symptoms suggesting infection in that drainage area should raise suspicion for immunodeficiency diseases.
Identifier: HP:0033581
Parent terms: is a Abnormal lymph node morphology
